# TG(16:1(9Z)/18:2(9Z,12Z)/20:1(11Z))[iso6]

Organism: Homo sapiens
Source: Harmonizome dataset HMDB Metabolites of Enzymes
Set type: metabolite
Association: protein-metabolite associations by manual literature curation
Measurement: association by literature curation

Genes (30):
DGAT2 CPT1B PNLIPRP2 LIPA CPT2 CEL CPT1A MTTP PLB1 PNPLA2 LPL LIPC PNLIPRP3 LIPF LIPE PNLIPRP1 CES1 PNPLA4 MOGAT3 MOGAT2 LIPG MGLL P4HB MOGAT1 APOC2
PNLIP PLIN4 GPAT3 DGAT1 PNPLA3

Link: http://www.hmdb.ca/metabolites/HMDB05445
